Organism: Xenopus tropicalis
Source: Gene Ontology annotations
Aspect: molecular function
Evidence codes: IBA biological aspect of ancestor; IEA electronic annotation

Genes annotated directly (1):
- sms: enables, IEA; IBA

GO term: spermine synthase activity
Catalysis of the reaction: S-adenosylmethioninamine + spermidine = 5'-methylthioadenosine + spermine.
Identifier: GO:0016768
Parent terms: is a transferase activity, transferring alkyl or aryl (other than methyl) groups
